# JHH-4

Organism: Homo sapiens
Source: Enrichr library DepMap WG CRISPR Screens Broad CellLines 2019
Set type: genes whose CRISPR knockout reduces the fitness of a cancer cell line
Resource: https://depmap.org/

Genes (336):
MCRS1, CEP152, AAAS, NDUFB2, SAP130, ZNF638, REXO2, NDUFB5, TMEM127, CHLSN, KHDC4, ARID1A, COX10, ST13, BAK1, CS, MRPL44, KCNA10, ZNF425, RRAGA, CLK2, KBTBD2, PGM3, NPIPA5, AARSD1,
MARK2, SLC35G6, CBLN1, ILK, ZNF629, ASH1L, ATP5PB, ANKRD17, ADSS2, ZBTB7A, ERBB2, MTERF3, LIN54, FOXC2, TBP, GATB, VPS54, IGSF3, CHTOP, TRMT10C, ITGB5, TEAD1, UBA6, LINC02875, GADD45GIP1,
NDUFB7, SPDYE1, GNPNAT1, TUBB4B, INTS12, AMBRA1, PRAMEF17, OR4A47, MTERF4, MRPS17, TMEM82, MEAK7, PRODH2, PIGH, EAPP, PARD6B, ERBB3, ZNF133, CD2BP2, MT2A, MMP17, RBX1, IFNLR1, TGFBRAP1, SH3BGRL3,
NT5C, NARS2, MINDY2, TRIP12, LYPD2, EXOC2, OXA1L, NAGLU, TRAF2, GFPT1, IRF2BP2, RBM4, DMRTA2, COX18, VPS4B, CDH2, ATP5PF, TDP2, YME1L1, TEAD3, MRPL1, SREK1, WDR59, MACIR, NDUFS1,
DHX30, CDC25B, LGALS3BP, LIMS1, EFR3A, CAND1, PTMA, OGDH, OAT, COX6A1, MATR3, MRPL24, MDC1, EIF2AK4, ARID3A, PTCD1, ELMO2, MRPL51, GOLGA6L6, NDUFC2, SLX9, PHKG1, SOX15, OSBP, NDUFA10,
ACOT12, PDE12, SDHAF1, H2BC18, ITGAV, COXFA4, ARHGAP11A, BIRC6, MRPL46, KLHL7, FIG4, CDK12, DDN, CTU1, MTG1, COX19, CCDC78, COX4I1, SLC16A3, MRM2, TEPSIN, EIF3J, WDR83OS, TRUB2, KLHDC8A,
LAMTOR1, CSNK2A3, C3orf38, LCMT1, KPNA6, ATP5PO, PON1, MGAT1, SLBP, RAC3, JAG1, MPV17L2, ACTR3, DLD, MRPL23, ADAM11, PEX1, TRIM48, WASHC3, HNF1B, KRT6A, OPA1, DNAJA1, SLC1A5, MPP3,
CTNNB1, OBSL1, PRMT7, ACSL3, PFDN4, ASNS, KIF2C, COA5, ENSA, KRT17, LCN10, INS, VAC14, WWTR1, OR10C1, PEF1, TBL1XR1, PIP5K1A, TM2D3, LRWD1, SCRT1, FDX1, KIF20A, RPS10, NDUFB9,
HS6ST1, BCAN, OR2A1, EGLN1, NISCH, DLST, SOCS3, PCDHA4, PKN2, RAB11FIP4, USP17L5, ELP4, TBC1D29P, CYFIP1, KIF18B, PSG8, OGFOD1, CAMLG, MRM3, TNPO1, KDM4A, PGBDF, SYT5, MSRB1, STEAP2,
TMEM242, MED31, DDX19B, HOXA3, ATP6V0D1, RFWD3, H2AC18, WASHC5, SERF2, DDX28, COP1, SAMD4B, H3-3B, RASA4, MRPS28, ARPC2, SGPP1, UAP1, ACTG1, TIMMDC1, COX16, CYLD, LIAS, TSC22D2, PTPRU,
SETD5, ZNF283, ADNP, TIGD1, KEAP1, MRPL37, IER3, ATP5MG, MRPS30, MTRNR2L1, CERS2, FOXL2, BRPF1, NXT1, CTDSPL2, LIN52, MRPL22, H3C4, PGPEP1, STK11, NDUFS8, ZNF174, SPTSSA, DNAJC19, CTNNA1,
NDUFA9, MED27, TM2D2, NDUFB3, DPPA2, GOLGA8N, SLC30A9, KCTD10, ANKRD11, AHR, COA6, NUP58, AMY2A, EXTL1, TWF1, GSTM4, ATP5F1A, RPUSD3, COQ7, TRIP6, ZMIZ1, SMARCA4, ARHGEF7, ANKS6, FPGS,
TAF4, CSH2, CNEP1R1, TRIT1, GSTM3, EIF4EBP2, MRPL48, KMT2A, OGA, SCO1, WBP1L, DOLPP1, OGFR, SLC25A25, TRIM49C, PNISR, SUDS3, NDUFAF7, PDS5A, COX11, PIGB, ANKS3, JTB, PRP4K, HNRNPA2B1,
LRRC57, TULP1, BCL9L, PAK2, TLK2, MAST3, CTBP2, RBSN, SLC4A5, RAB7A, H2AC14
